Prochlorococcus marinus str. MIT 9313: curated Gene Ontology annotations
Source: UniProt-GOA
Evidence codes: EXP inferred from experiment; ISS sequence or structural similarity

carbonate dehydratase activity (molecular function, GO:0004089)
- csoS3 (Carboxysome shell carbonic anhydrase): enables, EXP PMID:14729686

protein homodimerization activity (molecular function, GO:0042803)
- hemF (Oxygen-dependent coproporphyrinogen-III oxidase): enables, ISS

transaldolase activity (molecular function, GO:0004801)
- tal (Transaldolase): enables, ISS

plasma membrane-derived thylakoid membrane (cellular component, GO:0031676)
- pcbB (Divinyl chlorophyll a/b light-harvesting protein PcbB): located in, EXP PMID:12944966
- pcbA (Divinyl chlorophyll a/b light-harvesting protein PcbA): located in, EXP PMID:12944966
